Gene set: MP_DECREASED_COPPER_LEVEL
Species: Mus musculus
Database: MSigDB 2026.2.Mm, Mammalian Phenotype Ontology
Description: reduction in the concentration in the body of the metallic element atom that has formula Cu, and normally occurs as a cofactor for a number of proteins including amine oxidases and chaperone proteins
Exact source: MP:0014540

Members (5):
Atp7a, Atox1, Prnp, Atp7b, Slc31a1
